Organism: Danio rerio
Source: Gene Ontology annotations
Aspect: biological process
Evidence codes: IBA biological aspect of ancestor; IMP mutant phenotype

Genes annotated directly (2):
- atp6ap1b (ATPase H+ transporting accessory protein 1b): acts upstream of or within, IMP PMID:26254189 | involved in, IBA
- ca15b (carbonic anhydrase 15b): acts upstream of or within, IMP PMID:25843033

Genes annotated directly: involved in, IBA (6):
- slc4a4b (solute carrier family 4 member 4b)
- slc4a3 (solute carrier family 4 member 3)
- slc4a7 (solute carrier family 4 member 7)
- slc4a2a (solute carrier family 4 member 2a)
- atp6ap1a (ATPase H+ transporting accessory protein 1a)
- atp6ap1lb (ATPase H+ transporting accessory protein 1 like b)

Further genes annotated to more specific terms (13):
- atp6v0a1a (ATPase H+ transporting V0 subunit a1a)
- atp6v0a1b (ATPase H+ transporting V0 subunit a1b)
- atp6v0a2a (ATPase H+ transporting V0 subunit a2a)
- atp6v0d1 (ATPase H+ transporting V0 subunit d1)
- atp6v1h (ATPase H+ transporting V1 subunit H)
- cln6a (CLN6 transmembrane ER protein a)
- gphra (golgi pH regulator A)
- si:ch73-173p19.2 (si:ch73-173p19.2)
- slc7a11 (solute carrier family 7 member 11)
- snapin (SNAP associated protein)
- tcirg1a (T cell immune regulator 1, ATPase H+ transporting V0 subunit a3a)
- tmem175 (transmembrane protein 175)
- vma22 (vacuolar ATPase assembly factor VMA22)

GO term: regulation of intracellular pH
Any process that modulates the internal pH of a cell, corresponding to a change in hydrogen ion concentration.
Identifier: GO:0051453
Synonyms: cell pH regulation; cellular hydrogen ion homeostasis; cellular pH regulation; pH regulation in cell; proton homeostasis; regulation of cell pH
Parent terms: is a regulation of pH; is a intracellular monoatomic cation homeostasis; is a regulation of biological quality
Child terms with annotated genes: intracellular pH reduction (11); intracellular pH elevation (2)
